Organism: Homo sapiens
Source: Harmonizome dataset PFOCR Pathway Figure Associations 2024
Set type: pathway
Association: protein-pathway associations extracted from figures in published literature
Measurement: association by literature curation

Genes (19):
BAD BCL2L2 BID BOK BTG1 BTG2 CAD CFLAR DAO DDX20 DIABLO FOXO3 HSPA9 HSPD1 HTRA2 MEN1 NFKBIA PEA15 TNF

Gene set: PMC2656226__F6
Mitochondrial regulation of the apoptotic pathway is altered in disease and modulated by sirolimus treatment (Pathway Figure Optical Character Recognition, )
Study: PMC2656226
Link: https://pfocr.wikipathways.org/figures/PMC2656226__F6.html
